hsa-miR-378e
Homo sapiens, ENCORI (starBase), predicted sites supported by Argonaute CLIP-seq

Targets (462):
ABAT, AC025165.3, AC118553.2, ACAP2, ACP1, ADAR, ADD2, ADGRE5, ADIPOR2, AGK, AGO1, AHCTF1, AKAP11, AKAP13, AL035461.3, ALDH3A2, ALDH4A1, AMMECR1L, AMOT, ANKRD52, ANP32E, AP002748.5, AP2M1, AP5Z1, APLP2,
ARHGAP11A, ARHGEF12, ARID1A, ARID5B, ARL10, ARL8B, ASPM, ATF6, ATG12, ATP2B2, ATRN, ATXN7L3B, B3GALT6, BAP1, BAZ1B, BBS1, BCCIP, BEND4, BHLHE40, BICRA, BLTP3A, BMP2, BRAF, BRD3, BRD4,
BRI3BP, BSN, C12orf43, C17orf58, C1orf116, C1orf21, C4orf46, CAB39, CALD1, CAMSAP3, CAND1, CAPRIN2, CAVIN1, CBX3, CCDC93, CCR7, CD55, CDC23, CDC50A, CDS2, CEBPG, CELSR3, CEP170B, CHAMP1, CHD9,
CHPT1, CIZ1, CLOCK, CNOT6, COL6A2, COX15, CPD, CPEB3, CREBRF, CRLF3, CRLS1, CSRNP3, CTNNA1, CTSF, CTTNBP2, DAP3, DBN1, DCBLD2, DCK, DCTN5, DDAH1, DDI2, DDX3X, DDX6, DEDD,
DFFA, DGCR2, DGCR8, DHX36, DLAT, DMXL2, DYNC1LI2, DYRK1A, E2F2, EFNA5, EIF4E2, EIF4G3, ELK4, ENSA, ENTR1, EPHA7, ERGIC1, ERLIN2, FAM219B, FAM8A1, FBXL20, FGF12, FGFBP3, FKBP5, FKBP9,
FLNA, FMNL3, FOSL1, FOSL2, FRS2, FURIN, FYCO1, FZD5, GALNT3, GALNT6, GATA2, GDAP1, GET1, GFPT1, GLOD4, GNA13, GNG12, GOLGA3, GPM6B, GPR180, GPT2, GSTA4, GUCD1, HACD2, HAPSTR1,
HARS1, HERC2, HIC2, HIPK2, HIPK3, HIVEP3, HMGCS1, HNRNPA1, HOXB3, HSPA12A, ICE2, IGF1R, IGFBP4, IL6ST, INHBB, INO80E, INTS4, IPO9, IRGQ, ISCA1, ITGA2, ITPRIPL2, JADE2, JPT2, KCNIP2,
KCNJ10, KCNJ11, KDM5A, KDM5C, KLHL21, KLK4, KMT2A, KMT2D, KMT2E, KPNA6, LDLRAD2, LETM1, LIPG, LNPEP, LRRC20, LRRFIP2, MACROH2A1, MAGI3, MAP1B, MAPK1, MARCKS, MARCKSL1, MARK2, MBIP, MED26,
MEF2D, MGAT5, MKLN1, MMS19, MNT, MOCS1, MREG, MROH7-TTC4, MRPS16, MRTFB, MSI2, MSL2, MUC5B, MYO18A, MYO1B, NAA15, NAPG, NCAPD2, NCAPG, NCEH1, NCOR2, NCR3LG1, NDFIP2, NECTIN1, NF1,
NFIX, NFX1, NHLRC2, NHSL3, NISCH, NKX3-1, NMNAT2, NR3C1, NRP1, NT5DC1, NT5DC3, NT5E, NUAK2, NUB1, NUFIP2, NUMB, NUP155, NUP160, NUP210, NUP58, ONECUT2, ORAI1, PAFAH1B1, PAK2, PAPOLA,
PCDH1, PDIA4, PDIK1L, PDK1, PDS5A, PDXP, PEBP1, PEF1, PEG10, PGR, PHC1, PHC3, PHF20, PI4K2A, PIGS, PIK3R3, PIM2, PINX1, PIP4K2A, PITPNA, PITPNM2, PLAGL2, PLEKHA2, PLEKHG5, PLEKHO2,
PLPP2, PMP22, PODXL, POLA2, POLR2C, POU2F1, PPARA, PPFIA2, PPM1K, PPP1R8, PRKAB1, PRKAR1A, PRKDC, PRRC2C, PSMD1, PTGES3, PTK2, PTPN11, PTPRT, PUS7L, PWP1, PXN, RAB10, RAB13, RALGAPB,
RAN, RANBP10, RAP1A, RAPGEF5, RAPH1, RBM14, RBM14-RBM4, RBM4, RBM8A, RBMS1, RBX1, RCC2, RDH10, RDH11, REST, RFC1, RHBDD1, RIMS4, RIPOR1, RIT1, RLIG1, RMND5A, RNF168, ROBO4, RPL15,
RPL23A, RPL31, RPN2, RPS6KA2, RREB1, RSL1D1, RTL10, SAMD1, SAR1B, SARM1, SBDS, SBF1, SCML1, SCRG1, SDAD1, SEC63, SECISBP2L, SELENOW, SEMA7A, SERINC1, SESTD1, SETD5, SETD7, SFSWAP, SFT2D2,
SFT2D3, SFXN5, SGCB, SHANK3, SIAH2, SKP1, SKP2, SLC25A13, SLC25A6, SLC29A1, SLC2A1, SLC31A1, SLC38A1, SLC60A1, SLC71A1, SLC7A1, SLC7A5, SLC7A6, SMURF2, SOBP, SOX6, SOX7, SPATA2, SPOPL, SRRM1,
SRSF3, SSH1, SSH2, STYX, SUCO, TACC1, TAF4, TAOK2, TBC1D16, TBC1D20, TBCK, TBR1, TBX3, TCF3, TENT4B, TFCP2L1, TGFBRAP1, THUMPD1, TMEM181, TMEM245, TNRC6C, TNS3, TOB2, TOLLIP, TOR1B,
TRIM4, TRIM44, TSFM, TTC4, TUBA1A, TUBA1B, TUBA1C, TULP4, UBE2A, UBE2B, UBE2K, UBE2W, UBL4A, UBQLN1, UBR1, UNG, USP53, VAMP2, VANGL1, VAT1L, VKORC1L1, VPS35, WARS1, WASL, WDCP,
WDR75, WSB2, WWTR1, XPNPEP3, XPO5, XYLB, YWHAG, Z83844.2, ZBTB18, ZBTB20, ZBTB43, ZBTB5, ZC3H18, ZC3H7B, ZC3HAV1, ZC3HAV1L, ZCCHC24, ZDHHC2, ZDHHC9, ZER1, ZFP36L2, ZHX1, ZKSCAN1, ZMIZ2, ZNF134,
ZNF189, ZNF207, ZNF286A, ZNF317, ZNF331, ZNF507, ZNF623, ZNF638, ZNF652, ZNF704, ZNF776, ZRANB1
